# RP11-202P11.1

Organism: Homo sapiens
Source: miEAA, NPInter mature

microRNAs (1):
- hsa-miR-106a-3p
